# Breast Cancer short survivor group identified with a new method (manuscript)

Organism: Homo sapiens
Source: Enrichr library Enrichr Users Contributed Lists 2020
Set type: gene lists contributed by users
Resource: https://maayanlab.cloud/Enrichr

Genes (79):
MCM2, CENPF, NDC80, CDC45, CUL4B, CDC7, UBA2, MTIF2, SENP5, PSME4, PSMA7, SKA1, CCNB2, CENPE, ERCC6L, SPC25, TIMELESS, ANAPC1, BIRC5, SKA2, ESPL1, USP1, KIF23, UBC, PSMD14,
MRPL3, KIF2C, MAD2L1, BUB1, POLR2D, NCAPH, E2F1, XRCC4, RFC4, CCNB1, EXO1, MRPL42, PSMD7, CDCA5, CPSF3, MCM10, HJURP, MRPL19, MCM3, SKP2, KIF11, NUF2, KIF15, AHCTF1, PPP4C,
CLSPN, KIF18A, RPA2, CENPA, RAD51, PIAS1, TYMS, SPC24, TFDP3, DBF4, DCTN5, CENPL, E2F3, CCND1, BUB1B, CDK1, FANCG, PKMYT1, CENPH, PLK1, ACTL6A, FANCA, AURKB, UBE2T, RRM2,
RBMX, TFDP1, GINS1, FOXM1
